Organism: Homo sapiens
Source: Harmonizome dataset HMDB Metabolites of Enzymes
Set type: metabolite
Association: protein-metabolite associations by manual literature curation
Measurement: association by literature curation

Genes (34):
APOA1, APOA4, APOA5, APOB, APOC3, APOE, CD36, CEL, CES1, CETP, CPT1A, CPT1B, CPT2, DGAT1, DGAT2, LIPA, LIPC, LIPE, LIPF, LIPG, LPL, MGLL, MOGAT1, MOGAT2, MOGAT3,
MTTP, P4HB, PLB1, PNLIP, PNLIPRP1, PNLIPRP2, PNPLA3, PNPLA4, SLC27A1

Set: TG(18:1(11Z)/22:2(13Z,16Z)/22:2(13Z,16Z))
Link: http://www.hmdb.ca/metabolites/HMDB49503
